GO term: regulation of establishment of protein localization to telomere
Species: Homo sapiens
Database: Gene Ontology annotations
Description: Any process that modulates the frequency, rate or extent of the directed movement of a protein to a specific location in the telomeric region of a chromosome.
Identifier: GO:0070203
Synonyms: regulation of establishment of protein localisation to telomere
Parent terms: is a regulation of establishment of protein localization to chromosome
Regulates: regulates establishment of protein localization to telomere
Child terms with annotated genes: negative regulation of establishment of protein localization to telomere (1); positive regulation of establishment of protein localization to telomere (3)
Aspect: biological process
Evidence codes: IDA direct assay

Genes annotated directly (2):
- ACD (ACD shelterin complex subunit and telomerase recruitment factor): involved in, IDA PMID:25172512
- USP7 (ubiquitin specific peptidase 7): involved in, IDA PMID:25172512

Further genes annotated to more specific terms (4):
- CCT6A (chaperonin containing TCP1 subunit 6A)
- TCP1 (t-complex 1)
- TERF1 (telomeric repeat binding factor 1)
- WRAP53 (WD repeat containing antisense to TP53)
